Organism: Danio rerio
Source: FishEnrichr library Phenotype GeneRIF
Set type: genes linked to the term through PubMed papers that mention both

Genes (10):
hoxb8a, ccr7, ackr3a, cxcr4b, cxcr7, ackr3b, cxcl11.8, cxcl12a, gsk3ba, ctnnb1

Set: regulation of chemokine activity
